Microphthalmia, Cataracts, and Iris Abnormalities
Mus musculus, Rat Genome Database disease ontology annotations

Identifier: DOID:9003342
Parent terms: is a microphthalmia; is a coloboma; is a cataract
Evidence codes: IMP mutant phenotype; ISO sequence orthology

Genes annotated directly (2):
- Smad4 (SMAD family member 4): IMP PMID:20735985
- Vsx2 (visual system homeobox 2): ISO from ClinVar PMID:25741868
